# mosaic variegated aneuploidy syndrome 2

Organism: Xenopus laevis
Source: Alliance of Genome Resources disease annotations
Evidence codes: IEA electronic annotation

A mosaic variegated aneuploidy syndrome that is characterized by slowly before and after birth and typically normal head size and that has material basis in homozygous or compound heterozygous mutation in the CEP57 gene on chromosome 11q21.

Associated genes (2):
- cep57.L (centrosomal protein 57kDa L homeolog): implicated via orthology, IEA based on CEP57 (Hsa)
- cep57.S (centrosomal protein 57kDa S homeolog): implicated via orthology, IEA based on CEP57 (Hsa)

Identifier: DOID:0080142
Synonyms: CEP57-RELATED CONDITION; MVA2
Parent terms: is a autosomal recessive disease; is a mosaic variegated aneuploidy syndrome
